Organism: Mus musculus
Source: miEAA, GO Annotations indirect mature

microRNAs (59):
mmu-miR-106b-5p, mmu-miR-10a-5p, mmu-miR-1187, mmu-miR-1188-5p, mmu-miR-1195, mmu-miR-1199-5p, mmu-miR-15a-5p, mmu-miR-16-5p, mmu-miR-17-5p, mmu-miR-181a-5p, mmu-miR-1896, mmu-miR-1904, mmu-miR-1941-5p, mmu-miR-195a-5p, mmu-miR-204-5p, mmu-miR-210-3p, mmu-miR-216b-5p, mmu-miR-23a-3p, mmu-miR-23a-5p, mmu-miR-23b-3p, mmu-miR-24-3p, mmu-miR-27a-3p, mmu-miR-29b-3p, mmu-miR-3071-5p, mmu-miR-3089-5p,
mmu-miR-3098-3p, mmu-miR-3105-3p, mmu-miR-329-3p, mmu-miR-338-5p, mmu-miR-340-5p, mmu-miR-342-3p, mmu-miR-344-3p, mmu-miR-344c-3p, mmu-miR-34a-5p, mmu-miR-362-3p, mmu-miR-377-3p, mmu-miR-429-3p, mmu-miR-449a-5p, mmu-miR-466a-5p, mmu-miR-466d-5p, mmu-miR-466e-5p, mmu-miR-466f-3p, mmu-miR-466i-3p, mmu-miR-466i-5p, mmu-miR-466k, mmu-miR-466l-5p, mmu-miR-466m-3p, mmu-miR-466o-3p, mmu-miR-466p-5p, mmu-miR-466q,
mmu-miR-497a-5p, mmu-miR-500-3p, mmu-miR-501-3p, mmu-miR-503-5p, mmu-miR-5135, mmu-miR-541-5p, mmu-miR-654-3p, mmu-miR-878-5p, mmu-miR-9-5p

microRNA set: lymphocyte apoptotic process (GO:0070227)
